# regulation of immune system process (GO:0002682)

Organism: Mus musculus
Source: miEAA, GO Annotations indirect mature

microRNAs (91):
- mmu-miR-10a-5p
- mmu-miR-10b-5p
- mmu-miR-1195
- mmu-miR-1199-5p
- mmu-miR-124-3p
- mmu-miR-127-3p
- mmu-miR-129-5p
- mmu-miR-144-3p
- mmu-miR-149-5p
- mmu-miR-181a-5p
- mmu-miR-1b-5p
- mmu-miR-205-5p
- mmu-miR-223-3p
- mmu-miR-26a-5p
- mmu-miR-290a-5p
- mmu-miR-292a-5p
- mmu-miR-297a-5p
- mmu-miR-297b-3p
- mmu-miR-297b-5p
- mmu-miR-297c-5p
- mmu-miR-301b-3p
- mmu-miR-3065-5p
- mmu-miR-3067-5p
- mmu-miR-3082-5p
- mmu-miR-3084-3p
- mmu-miR-3089-5p
- mmu-miR-30e-5p
- mmu-miR-329-3p
- mmu-miR-339-5p
- mmu-miR-340-5p
- mmu-miR-344d-3p
- mmu-miR-344e-3p
- mmu-miR-34a-5p
- mmu-miR-34b-5p
- mmu-miR-34c-5p
- mmu-miR-350-3p
- mmu-miR-362-3p
- mmu-miR-369-3p
- mmu-miR-370-3p
- mmu-miR-374b-5p
- mmu-miR-374c-5p
- mmu-miR-3970
- mmu-miR-410-3p
- mmu-miR-425-5p
- mmu-miR-431-5p
- mmu-miR-466a-3p
- mmu-miR-466b-3p
- mmu-miR-466c-3p
- mmu-miR-466d-3p
- mmu-miR-466d-5p
- mmu-miR-466e-3p
- mmu-miR-466f
- mmu-miR-466f-3p
- mmu-miR-466f-5p
- mmu-miR-466h-5p
- mmu-miR-466i-3p
- mmu-miR-466i-5p
- mmu-miR-466j
- mmu-miR-466k
- mmu-miR-466l-3p
- mmu-miR-466l-5p
- mmu-miR-466m-3p
- mmu-miR-466m-5p
- mmu-miR-466n-3p
- mmu-miR-466n-5p
- mmu-miR-466o-3p
- mmu-miR-466p-3p
- mmu-miR-467e-5p
- mmu-miR-467f
- mmu-miR-467g
- mmu-miR-467h
- mmu-miR-496a-3p
- mmu-miR-5046
- mmu-miR-5101
- mmu-miR-511-3p
- mmu-miR-541-5p
- mmu-miR-543-3p
- mmu-miR-592-5p
- mmu-miR-665-3p
- mmu-miR-669b-5p
- mmu-miR-669f-3p
- mmu-miR-669m-3p
- mmu-miR-669m-5p
- mmu-miR-669n
- mmu-miR-677-5p
- mmu-miR-686
- mmu-miR-706
- mmu-miR-712-5p
- mmu-miR-7b-5p
- mmu-miR-876-5p
- mmu-miR-9-5p
